# negative regulation of bone development

Organism: Sus scrofa
Source: Gene Ontology annotations
Aspect: biological process
Evidence codes: IEA electronic annotation; ISS sequence or structural similarity

Any process that stops, prevents or reduces the frequency, rate or extent of bone development.

Genes annotated directly (2):
- BGLAP (bone gamma-carboxyglutamate protein): involved in, ISS
- GGCX (gamma-glutamyl carboxylase): involved in, IEA

Identifier: GO:1903011
Synonyms: down regulation of bone development; down-regulation of bone development; downregulation of bone development
Parent terms: is a negative regulation of developmental process; is a negative regulation of multicellular organismal process; is a regulation of bone development
Regulates: negatively regulates bone development
